Organism: Homo sapiens
Source: miEAA, miRWalk GO mature

microRNAs (60):
- hsa-miR-331-3p
- hsa-miR-324-5p
- hsa-miR-214-3p
- hsa-miR-200c-3p
- hsa-miR-17-5p
- hsa-miR-150-5p
- hsa-miR-375-3p
- hsa-miR-193b-3p
- hsa-miR-98-5p
- hsa-let-7a-5p
- hsa-miR-222-3p
- hsa-miR-340-5p
- hsa-miR-18a-3p
- hsa-miR-195-5p
- hsa-miR-32-5p
- hsa-miR-155-5p
- hsa-miR-296-5p
- hsa-miR-1285-3p
- hsa-miR-335-5p
- hsa-miR-608
- hsa-miR-365a-3p
- hsa-miR-24-3p
- hsa-miR-30a-5p
- hsa-miR-9-5p
- hsa-miR-148b-3p
- hsa-miR-1-3p
- hsa-miR-145-5p
- hsa-miR-605-5p
- hsa-miR-125b-5p
- hsa-miR-122-5p
- hsa-miR-20a-5p
- hsa-miR-374b-5p
- hsa-miR-454-3p
- hsa-miR-10b-5p
- hsa-miR-27a-3p
- hsa-let-7f-2-3p
- hsa-miR-186-5p
- hsa-miR-34a-5p
- hsa-miR-92a-3p
- hsa-miR-483-3p
- hsa-miR-181a-5p
- hsa-miR-125a-5p
- hsa-miR-485-5p
- hsa-miR-504-5p
- hsa-miR-16-5p
- hsa-miR-30d-5p
- hsa-miR-18a-5p
- hsa-miR-330-5p
- hsa-miR-615-3p
- hsa-miR-494-3p
- hsa-miR-612
- hsa-miR-149-5p
- hsa-miR-19b-3p
- hsa-miR-19a-3p
- hsa-miR-221-3p
- hsa-miR-380-5p
- hsa-miR-124-3p
- hsa-miR-25-3p
- hsa-miR-15a-5p
- hsa-miR-26b-5p

microRNA set: GO0090200 positive regulation of release of cytochrome c from mitochondria
